# 6,7-dimethyl-8-ribityllumazine synthase activity

Organism: Aspergillus nidulans FGSC A4
Source: Gene Ontology annotations
Aspect: molecular function
Evidence codes: IBA biological aspect of ancestor; IEA electronic annotation

Catalysis of the reaction: 3,4-dihydroxy-2-butanone-4-phosphate + 5-amino-6-ribitylamino-2,4(1H,3H)-pyrimidinedione = 6,7-dimethyl-8-ribityllumazine + phosphate.

Genes annotated directly (1):
- ANIA_10718 (lumazine synthase RIB4): enables, IBA; IEA

Identifier: GO:0000906
Parent terms: is a transferase activity, transferring alkyl or aryl (other than methyl) groups
